microRNA set: type B pancreatic cell proliferation (GO:0044342)
Species: Rattus norvegicus
Database: miEAA, GO Annotations indirect mature

microRNAs (3):
rno-miR-1-3p, rno-miR-206-3p, rno-miR-320-3p
